# HES5 (hes family bHLH transcription factor 5)

Organism: Homo sapiens
Source: ChEA3 tissue library, cervix
Content: genes co-expressed with the factor in samples of this tissue

Co-expressed genes (300):
KRT79, MDFI, TACSTD2, EMP1, NCEH1, PLXNA2, SRC, DSC3, TMEM125, KRT6A, MAP3K9, QRFPR, AJAP1, SEMA7A, OVOL2, ASIC2, ITGA6, KDF1, P2RY2, BCRP4, ETS1, RP11-402P6.12, GPAT2, GABRA5, TGFA,
JAG1, THBS1, S100A14, MRPL30P1, HMGA2, SUPT16HP1, ANKRD20A10P, KRT19P1, KHSRPP1, RSPO4, KLRG2, CCDC9B, CTB-60B18.6, GJB2, PRR18, DUX4L34, AC087762.1, LAMA3, FLRT3, KRT5, ADGRF4, KCNQ5, CCND1, CBLC, CYP26C1,
GYG1P3, MYO1B, SORCS3, ESX1, CDK5R1, NKX1-2, SPINT2, LAMB3, INPP4B, ZNF732, RPS26P4, PRNP, F11R, PPP1R14C, OR2W3, ATP13A3, CDH3, CLDN7, SCNN1A, LAD1, VSTM2L, FGFBP1, CDC50B, PSMC1P9, RAB38,
HNRNPA1P26, LHX1, TRNP1, BAIAP2L2, GYG1P1, RIPPLY2, TP63, SDC1, CDHR1, FST, SERPINB2, BCL2L1, RP11-529J17.1, ZBED2, STEAP1B, LEMD3, BNIP3P17, SPINT1, CST6, THAP12P3, F3, EVA1A, MYO5B, EMB, FAM3C2P,
CTCFL, CDH1, UGCG, CYCSP39, NWD2, FERMT1, TJP2, FBXL21P, PCYT1A, SERPINB5, RP11-1070B7.2, TMEM171, MATN3, PTBP3, BNC1, ACTG1P11, ACTG1P2, DCBLD2, GPR68, CTSC, BICD2, BNIP3P4, AJUBA, SFN, PTPN1,
ATP8B1, CTSV, STK24P1, BEX1, NETO1, GALNT3, BMS1P13, AC008522.1, ALDH1A3, EFNB1, LPAR3, HMGA1P1, GS1-44D20.1, LRRC8C, ELAVL2, MYH16, RP11-295P22.2, C1orf116, LAMC2, ARL4C, CLDN1, RGS20, PNLIPRP3, AFAP1L2, RP11-478C6.6,
CYGB, IGF2BP2, ARB2BP, SHROOM2, NRCAM, PTHLH, ZNF878, LDHAP5, RPL7AP28, PPIAP9, CNTNAP3P2, HNRNPA1P63, LL0XNC01-221F2.2, CTAGE9, EFNB2, TNFRSF6B, FGF5, CASP3, COL22A1, GNA15, OSTF1P1, TBX18, IFNLR1, BLCAP, CGB7,
RPSAP52, SDR42E1, BEX2, RP4-742C19.12, ARHGAP29, GSTP1, TNC, SEC14L2, MRGPRX3, TSPAN16, IGFBPL1, ARHGAP40, RASAL2, FDX1P1, TMA16P1, RP11-678D18.1, CDS1, C14orf39, SOX15, SLITRK6, PLAU, BAK1, CTNND1, RP11-760D2.7, NKX2-4,
CYP24A1, LHX6, AD000091.3, GSK3B, ISM2, PSPC1P2, RP11-218E15.1, STEAP1, INAVA, ANXA8, SLFN13, CGB8, MBOAT2, PDLIM4, ACTBL2, HSPE1P3, AC005336.4, VASP, PHYHIPL, ABC13-47656900H15.1, S100A2, ANKRD65, CDC42EP5, FXYD3, GJB3,
TSPAN1, MAJIN, APCDD1L, MTSS1, NAA50, IRF6, CNN2P1, SH2D5, IL36G, PCDHAC1, PPARD, XDH, RP11-83M16.3, MICALL1, CDSN, LRATD1, SLC2A9, INKA1, NPBWR1, PLCH2, CNN2P4, PTPRZ1, SERPINB7, MAOA, HTR1B,
TMCC3, PROM2, B3GNT5, COL17A1, EHF, NECTIN1, RPL36AP15, RP11-478C6.5, SHB, CTB-60B18.10, TMBIM1, RP11-665C16.9, MMP1, ZNF518B, HNRNPA1P8, LIMK2, IFFO2, IL36B, FOXD1, DOCK9, DRAP1, GALNT14, NEFHP1, ITCH, AC125238.2,
NIPAL1, PYGB, PCDHGC5, WNT7A, PTPN20CP, NET1, SOX9, PAQR9, INSYN2B, PPP4R1, HTR7, RTKN, GPR180, WIF1, ARSI, ACTN1, GPR87, KRT76, LRRC10B, GOLT1A, ALOXE3, BMAL2, SSH3, KRT19P2, CPNE4
